Gene set: anterograde synaptic vesicle transport
Species: Homo sapiens
Database: Harmonizome dataset GO Biological Process Annotations 2025
Description: The directed movement of substances in synaptic membrane-bounded vesicles within the neuron, along the cytoskeleton, away from the neuronal cell body. (Gene Ontology, GO_0048490)
Link: http://amigo.geneontology.org/amigo/term/GO:0048490
Set type: biological process
Association: gene-biological process associations from curated gene annotations
Measurement: association by literature curation

Genes (17):
- AP3B1 (adaptor related protein complex 3 subunit beta 1)
- AP3B2 (adaptor related protein complex 3 subunit beta 2)
- AP3D1 (adaptor related protein complex 3 subunit delta 1)
- AP3M1 (adaptor related protein complex 3 subunit mu 1)
- AP3M2 (adaptor related protein complex 3 subunit mu 2)
- AP3S1 (adaptor related protein complex 3 subunit sigma 1)
- AP3S2 (adaptor related protein complex 3 subunit sigma 2)
- BLOC1S1 (biogenesis of lysosomal organelles complex 1 subunit 1)
- BLOC1S2 (biogenesis of lysosomal organelles complex 1 subunit 2)
- BLOC1S3 (biogenesis of lysosomal organelles complex 1 subunit 3)
- BLOC1S4 (biogenesis of lysosomal organelles complex 1 subunit 4)
- BLOC1S5 (biogenesis of lysosomal organelles complex 1 subunit 5)
- BLOC1S6 (biogenesis of lysosomal organelles complex 1 subunit 6)
- DTNBP1 (dystrobrevin binding protein 1)
- KIF1B (kinesin family member 1B)
- SNAPIN (SNAP associated protein)
- TRIM46 (tripartite motif containing 46)
